# pm5(WBbt:0003737)

Organism: Caenorhabditis elegans
Source: WormEnrichr library Anatomic Associations WormBase 2018
Set type: genes associated with an anatomical structure

Genes (39):
- eat-2 (Neuronal acetylcholine receptor subunit eat-2)
- eat-5 (Innexin eat-5)
- tbx-2 (T-box protein 2)
- cdr-4 (CaDmium Responsive)
- lam-3 (Laminin subunit alpha lam-3)
- aff-1 (Cell fusion protein aff-1)
- cbs-1 (Cystathionine beta-synthase cbs-1)
- sap-49 (Splicing factor 3B subunit 4)
- sulp-3 (Sulfate permease family protein 3)
- ace-1 (Acetylcholinesterase 1)
- inx-8 (Innexin-8)
- ace-2 (Carboxylic ester hydrolase)
- ceh-22 (Homeobox domain-containing protein;Homeobox protein ceh-22)
- egl-19 (Voltage-dependent L-type calcium channel subunit alpha)
- inx-11 (Innexin;Innexin-11)
- anmt-2 (Nicotinamide N-methyltransferase)
- inx-3 (Innexin-3)
- myrf-1 (Myelin regulatory factor homolog 1, N-terminal)
- hlh-2 (Helix-loop-helix protein hlh-2)
- inx-9 (Innexin)
- ace-4 (Carboxylic ester hydrolase)
- F54C9.7 (uncharacterized protein)
- inx-7 (Innexin;Innexin-7)
- itr-1 (Inositol 1,4,5-trisphosphate receptor itr-1)
- F01F1.2 (COX assembly mitochondrial protein)
- ace-3 (Carboxylic ester hydrolase)
- nas-3 (Zinc metalloproteinase nas-3)
- daf-12 (Nuclear hormone receptor HR3;Nuclear hormone receptor family member daf-12)
- myo-2 (Myosin-2)
- ilys-3 (Invertebrate-type lysozyme 3)
- let-60 (Ras protein let-60)
- rga-3 (Rho-GAP domain-containing protein)
- pudl-2 (Up-regulated in Daf-2 domain-containing protein)
- avr-15 (Ig-like domain-containing protein;Neurotransmitter-gated ion-channel transmembrane domain-containing protein)
- inx-14 (Innexin-14)
- lev-11 (Levamisole resistant protein 11;Tropomyosin;Tropomyosin isoforms a/b/d/f;Tropomyosin isoforms c/e)
- nas-15 (Zinc metalloproteinase nas-15)
- inx-10 (Innexin;Innexin-10)
- pha-2 (Homeobox protein HEX homolog pha-2)
